Organism: Gallus gallus
Source: miRDB v6.0
Method: targets predicted by MirTarget, scored from 50 to 100; a score above 80 is most likely real

Predicted targets, score 80 to 90 (62):
HIPK3, ADAMTS18, SPRY2, MKX, ANAPC10, PAN3, KCNT2, ELF2, EPAS1, KCNK13, POM121C, MANEA, PPIP5K2, RECK, SLC30A10, ARHGAP24, MUC23, CIT, PTPRG, ITGA9, CZIB, TRIM23, FBXW5, PPP1R3B, STK40,
F12, CRCBL, RASA2, DHX29, MAP3K1, PRDM11, ZNF367, CCR7, RALGPS2, BCL11A, RBMS3, PLEKHA1, SYF2, UGP2, ZDHHC17, EIF2AK4, DEXI, SATB1, MAP3K9, KDM7A, CYP4V2, RMND5A, RBPJ, MKNK2, FBXO28,
GABRA1, CNTN6, CSF1R, TNC, GTPBP1, CRIP2, NR2C2, ERICH1, JPH1, LOC107057175, ZBTB41, DUSP8

Predicted targets, score 90 to 100 (17):
BMPR2, CNOT6, COMMD10, GLCCI1, JAG1, JCAD, KLF3, KNTC1, KRIT1, LOC426385, MAST3, PELI3, SKI, SOX5, TGFBI, UBE2D3, WWP1

Transcript models since retired from RefSeq, score 80 or more (44):
XM_004936554, XM_004937283, XM_004937284, XM_004941111, XM_004941112, XM_004941933, XM_004944706, XM_004947264, XM_015273215, XM_015273223, XM_015275115, XM_015275926, XM_015276489, XM_015276490, XM_015276493, XM_015276699, XM_015276702, XM_015277555, XM_015278050, XM_015278051, XM_015278741, XM_015278744, XM_015278750, XM_015278755, XM_015278762,
XM_015279045, XM_015280621, XM_015282814, XM_015282815, XM_015288544, XM_015288603, XM_015290204, XM_015290218, XM_015290225, XM_015290287, XM_015292012, XM_015293637, XM_015294406, XM_015296773, XM_015299096, XM_015300150, XM_015302242, XM_417347, XM_422312

microRNA: gga-miR-21-5p
